microRNA set: negative regulation of centrosome duplication
Species: Homo sapiens
Database: miEAA, miRPathDB GO Biological process mature

microRNAs (3):
hsa-miR-16-1-3p hsa-miR-615-3p hsa-miR-93-5p
